Gene list: CILIARY DYSKINESIA
Species: Homo sapiens
Database: Enrichr library ClinVar 2025
Set type: genes associated with a disease
Resource: https://www.ncbi.nlm.nih.gov/clinvar/

Genes (15):
- CFAP300 (cilia and flagella associated protein 300)
- CFAP74 (cilia and flagella associated protein 74)
- DNAAF6 (dynein axonemal assembly factor 6)
- DNAH1 (dynein axonemal heavy chain 1)
- DNAH7 (dynein axonemal heavy chain 7)
- DNAH9 (dynein axonemal heavy chain 9)
- FOXJ1 (forkhead box J1)
- GAS2L2 (growth arrest specific 2 like 2)
- LRRC56 (leucine rich repeat containing 56)
- MCIDAS (multiciliate differentiation and DNA synthesis associated cell cycle protein)
- NEK10 (NIMA related kinase 10)
- SRP54 (signal recognition particle 54)
- STK36 (serine/threonine kinase 36)
- TP73 (tumor protein p73)
- TTC12 (tetratricopeptide repeat domain 12)
